# spindle microtubule

Organism: Candida dubliniensis CD36
Source: Gene Ontology annotations
Aspect: cellular component
Evidence codes: IEA electronic annotation

Any microtubule that is part of a mitotic or meiotic spindle; anchored at one spindle pole.

Genes annotated directly: located in, IEA (5):
- SPC34 (Spc34p)
- CST20 (mitogen-activated protein kinase kinase kinase kinase)
- TUB2 (beta-1 tubulin)
- SPC19 (Spc19p)
- TUB1 (alpha-tubulin)

Further genes annotated to more specific terms (5):
- KAR3 (Kar3p)
- CD36_87640 (uncharacterized protein)
- CD36_10560 (microtubule-binding protein)
- MAD2 (spindle checkpoint protein)
- CD36_34770 (uncharacterized protein)

Identifier: GO:0005876
Parent terms: is a microtubule; part of spindle
Child terms with annotated genes: astral microtubule (3); polar microtubule (1); mitotic spindle microtubule (3)
